Regulator: Mis18bp1 (MIS18 binding protein 1)
Species: Mus musculus
Database: RegNetwork

Targets (23):
Aspm, Ccnb1, Cenpa, Cenph, Cenpi, Cenpk, Cenpn, Cenpo, Cenpp, Cenpu, Cep55, Itgb3bp, Kif11, Kif4, Knl1, Npm1, Rbbp4, Rbbp7, Rsf1, Ruvbl1, Shcbp1, Tpx2, Ttk
